Glycine transporter-2 (SLC6A5)
Therapeutic Target Database, literature-reported target

Gene: SLC6A5
Synonyms: Solute carrier family 6 member 5; Sodium-and chloride-dependent glycine transporter 2; SLC6A5; GlyT2; GlyT-2
Class: Neurotransmitter:sodium symporter
Function: Terminates the action of glycine by its high affinity sodium-dependent reuptake into presynaptic terminals. May be responsible for the termination of neurotransmission at strychnine-sensitive glycinergic synapses.

Drugs by highest clinical status
Investigative: ALX 1393 (inhibitor)
